GO term: methyl-CpG binding
Species: Drosophila melanogaster
Database: Gene Ontology annotations
Description: Binding to a methylated cytosine/guanine dinucleotide.
Identifier: GO:0008327
Parent terms: is a nucleotide binding; is a sequence-specific DNA binding
Aspect: molecular function
Evidence codes: IDA direct assay; TAS traceable author statement

Genes annotated directly (1):
- MBD-like (Methyl-CpG binding domain protein-like): enables, IDA PMID:10982856

Shown not to apply (1):
- MBD-like : enables, IDA PMID:10581020; IDA PMID:11606202; TAS PMID:12711219
